# chordoid glioma

Organism: Mus musculus
Source: Alliance of Genome Resources disease annotations
Evidence codes: IEA electronic annotation

A high grade glioma that is characterized by the presence of epithelioid cells which express GFAP, and mucinous stroma which contains lymphoplasmacytic infiltrates.

Associated genes (1):
- Prkca (protein kinase C, alpha): implicated via orthology, IEA based on PRKCA (Hsa)

Identifier: DOID:3774
Synonyms: chordoid glioma of 3rd ventricle; chordoid glioma of third ventricle; third ventricle chordoid glioma
Parent terms: is a brain glioma; is a cerebral ventricle cancer
